# GO0045109 intermediate filament organization

Organism: Mus musculus
Source: miEAA, miRWalk GO mature

microRNAs (10):
- mmu-miR-17-5p
- mmu-miR-181a-5p
- mmu-miR-19b-3p
- mmu-miR-223-3p
- mmu-miR-297a-5p
- mmu-miR-301b-3p
- mmu-miR-31-5p
- mmu-miR-324-3p
- mmu-miR-425-5p
- mmu-miR-9-5p
